Tietz syndrome
Xenopus laevis, Alliance of Genome Resources disease annotations

A syndrome that is characterized by congenital profound bilateral sensorineural hearing loss and generalized albino-like hypopigmentation of skin, eyes and hair that has material basis in mutation in the MITF gene on chromosome 3p13.

Identifier: DOID:0090002
Synonyms: albinism and complete nerve deafness; albinism-deafness of Tietz; hypopigmentation-deafness of Tietz; TADS; Tietz albinism-deafness syndrome
Parent terms: is a oculocutaneous albinism; is a autosomal dominant disease; is a syndrome; is a Deafness
Evidence codes: IEA electronic annotation

Associated genes (2):
- mitf.L (melanocyte inducing transcription factor L homeolog): implicated via orthology, IEA based on MITF (Hsa)
- mitf.S (melanocyte inducing transcription factor S homeolog): implicated via orthology, IEA based on MITF (Hsa)
